Organism: Homo sapiens
Source: Harmonizome dataset GO Biological Process Annotations 2015
Set type: biological process

Genes (94):
SLC27A3, ALOX12, ACOT2, PNPLA8, ALOXE3, CYP4F2, CYP2D6, ACOT8, ACSBG2, FADS2, ACOT4, PTGES, CYP4A11, CYP2C18, AKR1C3, GGT1, SLC27A1, CYP2A13, PLA2G4C, LTA4H, ABCC1, CYP1B1, ABCD1, PRXL2B, PLA2G10,
SLC27A6, SPHK1, PTGR1, ALOX5, CYP2C9, SLC27A2, PTGS1, SLC27A5, PTGS2, CYP2A6, CYP1A2, CYP2F1, CYP4F3, CBR1, CYP2E1, CYP2C8, CYP2B6, HPGDS, CYP2A7, ALOX12B, PTGES3, ACAA1, ACADL, CYP2C19, ACSL6,
CYP2U1, CYP1A1, ACSBG1, TBXAS1, GPX1, LIPE, ACOX1, SCP2, PLA2G4A, SSTR4, FADS1, ELOVL2, PTGIS, GPX4, ACSL3, HSD17B4, CYP4F12, ALOX15B, MAPKAPK2, QKI, ACOT1, CPT1A, PLP1, MYO5A, GGT5,
DPEP1, SLC27A4, MGLL, CYP2S1, ACSL4, ELOVL6, ALOX5AP, ELOVL5, ACSL1, DAGLB, HPGD, PTGDS, EPHX2, ACSL5, CYP2J2, ACOT7, DAGLA, ALOX15, LTC4S

Gene list: long-chain fatty acid metabolic process
The chemical reactions and pathways involving long-chain fatty acids, A long-chain fatty acid is a fatty acid with a chain length between C13 and C22. (Gene Ontology, GO_0001676)
Link: http://amigo.geneontology.org/amigo/term/GO:0001676
